Organism: Rattus norvegicus
Source: Rat Genome Database disease ontology annotations
Evidence codes: ISO sequence orthology

Genes annotated directly (1):
- Lgi4 (leucine-rich repeat LGI family, member 4): ISO from OMIM; ISO from ClinVar PMID:25741868

Disease: arthrogryposis multiplex congenita-1
An arthrogryposis multiplex congenita that has material basis in homozygous or compound heterozygous mutation in the LGI4 gene on chromosome 19q13.
Identifier: DOID:0080978
Synonyms: AMC1; AMCNMY; LGI4-RELATED CONDITION; neurogenic arthrogryposis multiplex congenita 1, with myelin defect; neurogenic arthrogryposis multiplex congenita, with myelin defect
Parent terms: is a arthrogryposis multiplex congenita
